Phenotype: utilization of carbon source: absent (polysorbate 20)
Species: Candida albicans SC5314
Database: Candida Genome Database phenotype annotations
Parent terms: is a utilization of carbon source: absent

Genes whose perturbation gives this phenotype (1):
- CTF1 (Ctf1p): null, homozygous diploid, classical genetics PMID:19700635
